# adrenergic receptor activity

Organism: Bos taurus
Source: Gene Ontology annotations
Aspect: molecular function
Evidence codes: IEA electronic annotation

Combining with epinephrine or norepinephrine and transmitting the signal across the membrane by activating the alpha-subunit of an associated heterotrimeric G-protein complex.

Genes annotated directly: enables, IEA (10):
- ADRA1A (adrenoceptor alpha 1A)
- ADRA1B (adrenoceptor alpha 1B)
- ADRA1D (adrenoceptor alpha 1D)
- ADRA2A (adrenoceptor alpha 2A)
- ADRA2B (adrenoceptor alpha 2B)
- ADRA2C (adrenoceptor alpha 2C)
- ADRB1 (adrenoceptor beta 1)
- ADRB2 (adrenoceptor beta 2)
- ADRB3 (adrenoceptor beta 3)
- DRD4 (dopamine receptor D4)

Further genes annotated to more specific terms (1):
GPR88

Identifier: GO:0004935
Synonyms: adrenoceptor activity
Parent terms: is a G protein-coupled amine receptor activity
Child terms with annotated genes: alpha-adrenergic receptor activity (6); beta-adrenergic receptor activity (4)
